Gene set: tRNA-specific ribonuclease activity (GO:0004549)
Species: Saccharomyces cerevisiae
Database: YeastEnrichr library GO Molecular Function 2018
Set type: genes annotated to a Gene Ontology molecular function

Genes (15):
- POP1 (ribonuclease P/MRP protein subunit POP1)
- POP3 (Pop3p)
- POP4 (RNase P/RNase MRP complex subunit)
- POP5 (RNA-binding protein POP5)
- POP6 (ribonuclease P/MRP protein subunit POP6)
- POP7 (ribonuclease P/MRP protein subunit POP7)
- POP8 (ribonuclease P)
- RPM2 (ribonuclease P)
- RPP1 (RNA-binding RNA processing protein RPP1)
- RPR2 (ribonuclease P protein subunit RPR2)
- SEN15 (Sen15p)
- SEN2 (tRNA splicing endonuclease subunit SEN2)
- SEN34 (tRNA splicing endonuclease subunit SEN34)
- SEN54 (tRNA splicing endonuclease subunit SEN54)
- SNM1 (Snm1p)
